# CAGGAAC

Organism: Mus musculus
Source: miEAA, miRBase Seed family mature

microRNAs (3):
- mmu-miR-873a-5p
- mmu-miR-7220-3p
- mmu-miR-6370
